# positive regulation of toll-like receptor 13 signaling pathway

Organism: Mus musculus
Source: Gene Ontology annotations
Aspect: biological process
Evidence codes: IMP mutant phenotype

Any process that activates or increases the frequency, rate, or extent of toll-like receptor 13 signaling pathway.

Genes annotated directly (1):
- Treml4 (triggering receptor expressed on myeloid cells-like 4): involved in, IMP PMID:25848864

Identifier: GO:0034181
Synonyms: positive regulation of TLR13 signaling pathway; positive regulation of toll-like receptor 13 signalling pathway
Parent terms: is a regulation of toll-like receptor 13 signaling pathway; is a positive regulation of pattern recognition receptor signaling pathway; is a positive regulation of intracellular signal transduction
Regulates: positively regulates toll-like receptor 13 signaling pathway
